Organism: Homo sapiens
Source: Harmonizome dataset DISEASES Text-mining Gene-Disease Association Evidence Scores
Set type: disease
Association: gene-disease associations from automated text-mining of biomedical literature
Measurement: association by text-mining

Genes (9):
LVRN, ATP12A, ATP4A, GP5, HRH2, CYP2C19, MGP, DNAH8, KRT19

Gene list: chronic laryngitis
A laryngitis in which symptoms last longer than three weeks. Gastroesophageal reflux, and lingering bronchitis can cause the disease. (Human Disease Ontology, DOID_11797)
